Organism: Mus musculus
Source: Gene Ontology annotations
Aspect: molecular function
Evidence codes: IBA biological aspect of ancestor; IDA direct assay; IEA electronic annotation; IMP mutant phenotype; ISO sequence orthology; ISS sequence or structural similarity

Genes annotated directly (10):
- Desi1 (desumoylating isopeptidase 1): enables, IDA PMID:22370726
- Hint1 (histidine triad nucleotide binding protein 1): enables, IDA PMID:31088288; IEA; ISO
- Semp2l1 (SUMO/sentrin specific peptidase 2-like 1): enables, IBA; IEA
- Semp2l2a (SUMO/sentrin specific peptidase 2-like 2A): enables, IBA; IEA
- Semp2l2b (SUMO/sentrin specific peptidase 2-like 2B): enables, IBA; IEA
- Senp1 (SUMO1/sentrin specific peptidase 1): enables, IMP PMID:20233849; IDA PMID:22942423; IBA; IEA
- Senp2 (SUMO/sentrin specific peptidase 2): enables, IDA PMID:12419228; IDA PMID:21183956; IBA; IEA
- Senp3 (SUMO/sentrin specific peptidase 3): enables, ISS; IBA; IEA; ISO
- Senp5 (SUMO/sentrin specific peptidase 5): enables, IBA
- Uspl1 (ubiquitin specific peptidase like 1): enables, ISS; ISO

GO term: deSUMOylase activity
An thiol-dependent isopeptidase activity that cleaves SUMO from a target protein to which it is conjugated.
Identifier: GO:0016929
Synonyms: SUMO-specific isopeptidase activity; SUMO-specific protease activity
Parent terms: is a cysteine-type peptidase activity; is a ubiquitin-like protein peptidase activity
